Organism: Mus musculus
Source: Alliance of Genome Resources disease annotations
Evidence codes: IEA electronic annotation; TAS traceable author statement

Associated genes (1):
- Nlrp3 (NLR family, pyrin domain containing 3): implicated, TAS (Nlrp3<tm3.1Hhf>) PMID:22558291 | implicated via orthology, IEA based on NLRP3 (Hsa)

Disease: CINCA syndrome
An autoimmune disease characterized by neonatal onset of cutaneous symptoms, chronic meningitis, and joint manifestations with recurrent fever and inflammation that has material basis in heterozygous mutation in the NLRP3 gene on chromosome 1q.
Identifier: DOID:0090029
Synonyms: CAPS3; chronic infantile neurological cutaneous and articular syndrome; chronic infantile neurological cutaneous articular syndrome; chronic infantile neurologic cutaneous and articular syndrome; chronic neurologic cutaneous and articular syndrome; CINCA
Parent terms: is a autosomal dominant disease; is a autoimmune disease; is a Cryopyrin-Associated Periodic Syndromes
